Disease: Lipoma
Species: Homo sapiens
Database: DisGeNET, all sources
UMLS: C0023798
Class: Neoplastic Process

Score 0.3 or more (3):
- PTEN (phosphatase and tensin homolog)
- BAP1 (BRCA1 associated deubiquitinase 1)
- FLCN (folliculin)

Score 0.1 to 0.3 (24):
- AKT1 (AKT serine/threonine kinase 1)
- APC (APC regulator of Wnt signaling pathway)
- ATM (ATM serine/threonine kinase)
- FGFR1 (fibroblast growth factor receptor 1)
- MDM2 (MDM2 proto-oncogene)
- MIPEP (mitochondrial intermediate peptidase)
- PIK3CA (phosphatidylinositol-4,5-bisphosphate 3-kinase catalytic subunit alpha)
- CCL2 (C-C motif chemokine ligand 2)
- SDHB (succinate dehydrogenase complex iron sulfur subunit B)
- SDHC (succinate dehydrogenase complex subunit C)
- SDHD (succinate dehydrogenase complex subunit D)
- TBXT (T-box transcription factor T)
- TAF1 (TATA-box binding protein associated factor 1)
- HMGA2 (high mobility group AT-hook 2)
- SEC23B (SEC23 homolog B, COPII component)
- HSPB8 (heat shock protein family B (small) member 8)
- MSTO1 (misato mitochondrial distribution and morphology regulator 1)
- VANGL2 (VANGL planar cell polarity protein 2)
- ZSWIM6 (zinc finger SWIM-type containing 6)
- CDC73 (cell division cycle 73)
- FUZ (fuzzy planar cell polarity protein)
- VANGL1 (VANGL planar cell polarity protein 1)
- C11orf65 (chromosome 11 open reading frame 65)
- KLLN (killin, p53 regulated DNA replication inhibitor)

Score below 0.1, mostly text-mined (60):
LPP CD6 MEN1 TP53 CDK4 CDKN2A NFIB H3P10 LEP RB1 LHFPL6 MIR28 ACAN BCL2 BRCA1 CD34 CKMT2 COL2A1 COMP CPM DCN E2F4 MLANA GDNF HMGB1
HMGA1 IRF1 KCNH1 KRAS LEPR MAZ PLAG1 PRKCZ PTH PYGM RASGRF2 SPP1 STAT5A STAT5B UCP1 DYRK2 SQSTM1 PDPN FRS2 SPIN1 SMUG1 AMACR SETBP1 CD274 SIRT6
LRRC4 LRRC3B MSRB3 TPRG1 MIR143 MIR155 MIR21 MIR451A MIR3613 MIR4668
